Peptidase M12B, ADAM-TS
Homo sapiens, Harmonizome dataset InterPro Predicted Protein Domain Annotations

Link: https://www.ebi.ac.uk/interpro/entry/IPR013273
Set type: protein domain
Association: protein-protein domain associations by sequence similarity to domain signatures
Measurement: association by computational motif search

Genes (24):
- ADAMTS14 (ADAM metallopeptidase with thrombospondin type 1 motif 14)
- PAPLN (papilin, proteoglycan like sulfated glycoprotein)
- ADAMTS7 (ADAM metallopeptidase with thrombospondin type 1 motif 7)
- ADAMTS15 (ADAM metallopeptidase with thrombospondin type 1 motif 15)
- ADAMTSL2 (ADAMTS like 2)
- ADAMTS8 (ADAM metallopeptidase with thrombospondin type 1 motif 8)
- ADAMTSL5 (ADAMTS like 5)
- ADAMTS16 (ADAM metallopeptidase with thrombospondin type 1 motif 16)
- ADAMTSL3 (ADAMTS like 3)
- ADAMTS13 (ADAM metallopeptidase with thrombospondin type 1 motif 13)
- ADAMTS19 (ADAM metallopeptidase with thrombospondin type 1 motif 19)
- ADAMTS3 (ADAM metallopeptidase with thrombospondin type 1 motif 3)
- ADAMTSL1 (ADAMTS like 1)
- ADAMTS17 (ADAM metallopeptidase with thrombospondin type 1 motif 17)
- ADAMTS12 (ADAM metallopeptidase with thrombospondin type 1 motif 12)
- ADAMTS9 (ADAM metallopeptidase with thrombospondin type 1 motif 9)
- ADAMTS4 (ADAM metallopeptidase with thrombospondin type 1 motif 4)
- ADAMTS10 (ADAM metallopeptidase with thrombospondin type 1 motif 10)
- ADAMTS2 (ADAM metallopeptidase with thrombospondin type 1 motif 2)
- ADAMTS18 (ADAM metallopeptidase with thrombospondin type 1 motif 18)
- ADAMTS5 (ADAM metallopeptidase with thrombospondin type 1 motif 5)
- ADAMTS20 (ADAM metallopeptidase with thrombospondin type 1 motif 20)
- ADAMTS1 (ADAM metallopeptidase with thrombospondin type 1 motif 1)
- ADAMTS6 (ADAM metallopeptidase with thrombospondin type 1 motif 6)
